Organism: Homo sapiens
Source: Rat Genome Database disease ontology annotations
Evidence codes: IAGP association of genotype and phenotype

Genes annotated directly (1):
- CAMLG (calcium modulating ligand): IAGP from ClinVar; IAGP from OMIM; IAGP from ClinVar PMID:25741868

Disease: congenital disorder of glycosylation type IIz
A congenital disorder of glycosylation type II that is characterized by poor overall growth, severe global developmental delay, seizures, contractures, hypotonia, spasticity, and brain imaging abnormalities and that has material basis in homozygous mutation in the CAMLG gene on chromosome 5q23.
Identifier: DOID:0051053
Synonyms: CDG2Z; CDG IIz; CDGIIZ
Parent terms: is a congenital disorder of glycosylation type II; is a autosomal recessive disease
